microRNA set: Pdik1l
Species: Mus musculus
Database: miEAA, miRTarBase mature

microRNAs (3):
mmu-miR-129-5p, mmu-miR-1933-5p, mmu-miR-138-5p
